GO term: t-UTP complex
Species: Drosophila melanogaster
Database: Gene Ontology annotations
Description: A protein complex that forms a subcomplex of the 90S preribosome and is required for the subsequent assembly of the rest of the preribosome. In S. cerevisiae, it is composed of Utp5p, Utp4p, Nan1p, Utp8p, Utp9p, Utp10 and Utp15p.
Identifier: GO:0034455
Synonyms: Nan1p-containing subcomplex of 90S preribosome
Parent terms: is a nuclear protein-containing complex; part of nucleolus
Aspect: cellular component
Evidence codes: IBA biological aspect of ancestor; ISS sequence or structural similarity

Genes annotated directly (2):
- CG3071 (uncharacterized protein): part of, ISS
- l(3)72Dn (lethal (3) 72Dn): part of, IBA
